Organism: Homo sapiens
Source: Human Phenotype Ontology gene annotations

Genes with this phenotype in their diseases (1):
- COX16 (cytochrome c oxidase assembly factor COX16): mitochondrial complex IV deficiency, nuclear type 22 (OMIM:619355, 1/2)

Phenotype: Setting-sun eye phenomenon
An ophthalmologic sign in young children resulting from upward-gaze paresis. In this condition, the eyes appear driven downward, the sclera may be seen between the upper eyelid and the iris, and part of the lower pupil may be covered by the lower eyelid.
Identifier: HP:0012470
Synonyms: Sun setting eyes; Sunsetting eye
Parent terms: is a Ophthalmoparesis
